Organism: Homo sapiens
Source: Enrichr library Enrichr Users Contributed Lists 2020
Set type: gene lists contributed by users
Resource: https://maayanlab.cloud/Enrichr

Genes (287):
ABCA13, ABCA2, ABHD3, ABLIM1, ABTB2, ACACB, ACAD8, ACADSB, ADAMTS3, ADCYAP1, AFF3, AGPAT2, AKAP6, ALDH1A3, ALDH1L1, AQP5, ARHGEF26, ARHGEF6, ARL5A, ASRGL1, ATP1B1, ATP2A3, ATP6V1B1, AUTS2, B4GALT6,
BCKDHB, BCL2, BMPR1B, BSPRY, CACNB4, CBR3, CCSAP, CDH2, CHCHD10, CHRFAM7A, CHRNA10, CHRNA7, CISH, CKB, CKMT2, CLCNKA, CLCNKB, CLDN23, CLMN, CLYBL, CMAHP, CNBD2, CNTN6, COX7A1, CPT1A,
CRISPLD1, CSN3, CTNND2, CX3CL1, CYGB, DAB2, DCHS1, DCLK2, DGKZ, DNASE1, DRC8, DRP2, ECI1, EFHD1, ELF5, ELOVL7, ENPP1, ENTPD2, ENTPD8, ERMP1, FA2H, FAHD2A, FAHD2B, FAM110C, FAM222A,
FAM3B, FAM3C, FAM50B, FBP1, FBXL16, FGF1, FGF13, FNDC5, FOXC1, FOXJ1, FRY, FZD8, GABARAPL1, GABARAPL3, GABRG1, GBA2, GDPD5, GK5, GLDC, GLRB, GPC4, GPR12, GRIN2C, GUCY1B2, GULP1,
HADHB, HBEGF, HIP1R, HRCT1, HSPB7, IGFBP5, IRS1, ITGA6, ITGB4, ITGBL1, KANK4, KAT2B, KCNAB1, KCNE1, KIF21A, KIT, KLHDC7A, KRT23, KRTAP5-10, KRTAP5-2, KRTAP5-4, KRTAP5-7, KRTAP5-8, LMF1, LPIN1,
LRP2, LTBP1, MCF2L, MEIS2, MERTK, MESP1, MET, MEX3B, MFSD6L, MMP15, MMP24, MOXD1, MRAS, MT3, NAAA, NALCN, NANOS1, NBEA, NBEAL2, NCMAP, NDRG2, NDRG4, NEB, NFIB, NHSL2,
NNT, NOS1AP, NOXA1, NQO1, NR2F1, NR3C2, NUDT4, NWD1, OR2A4, OR2A7, OTX1, P4HTM, PADI2, PANK1, PCDH18, PCDH7, PCDH9, PCDHB16, PDGFC, PDGFRA, PDK3, PGAM2, PHLDA1, PHLPP1, PHYHD1,
PIK3C2G, PLB1, PLCB1, PLCE1, PLCL1, POSTN, PPARGC1A, PPP1R12B, PRKD1, PRLR, PROCR, PRPS2, PRR15L, PRSS22, PRSS33, PTPRJ, PTPRZ1, PXDC1, PYGB, QPCT, RAB11FIP3, RAB36, RAB4A, RAMP1, RAP1GAP,
RASL12, RASSF6, RHOU, RILP, RNF152, ROGDI, ROPN1L, RPS6KA2, RRAD, S100A1, S100B, SAPCD2, SCGB3A1, SCIN, SCNN1A, SCUBE1, SEMA3D, SERTAD4, SH3BP4, SHISA2, SHISA4, SIRPA, SLC12A2, SLC25A4, SLC26A4,
SLC29A1, SLC4A8, SLC9A3, SMOC1, SORBS2, SORL1, SOX13, SOX6, SOX8, SPEF2, SRGAP2, SRGAP3, SRPK3, SSBP2, ST6GALNAC2, STK31, SUSD4, SYNGR3, SYT8, TAL2, TFCP2L1, TGFB2, TGFBR3, THBS1, TINAGL1,
TJP3, TLE4, TMEM130, TMEM45B, TMEM64, TMOD4, TMPRSS11E, TMPRSS2, TMT1A, TNFRSF21, TNFSF13B, TNNI2, TNS1, TP53INP2, TPPP, TPPP3, TPRN, TRIM50, TRPM6, TRPV4, TSTD1, TUBB2B, TUBB4A, UBE2D1, UMODL1,
VAX2, VIPR1, WIF1, XYLT1, ZAN, ZBTB47, ZDHHC23, ZFHX3, ZG16B, ZIC2, ZNF385B, ZNF385C

Gene set: CD49f hi FACS sorted breast cancer cells from TNBC PDX
